Organism: Mus musculus
Source: miEAA, miRPathDB GO Biological process mature

microRNAs (2):
- mmu-miR-133a-3p
- mmu-miR-133b-3p

microRNA set: negative regulation of BMP signaling pathway
